Organism: Rattus norvegicus
Source: Rat Genome Database disease ontology annotations
Evidence codes: ISO sequence orthology; ISS sequence or structural similarity

Genes annotated directly (3):
- Cat (catalase): ISO PMID:14710000
- Enpp1 (ectonucleotide pyrophosphatase/phosphodiesterase 1): ISS from MouseDO
- Tlr4 (toll-like receptor 4): ISO PMID:19398177

Disease: tympanosclerosis
The formation of dense connective tissue in the TYMPANIC MEMBRANE that does not necessarily cause or lead to loss of hearing.
Identifier: DOID:1214
Synonyms: intratympanic tympanosclerosis; myringoscleroses; myringosclerosis; tympanic calcification; tympanoscleroses
Parent terms: is a auditory system disease; is a tympanic membrane disease
